# netrin-activated signaling pathway

Organism: Homo sapiens
Source: Gene Ontology annotations
Aspect: biological process
Evidence codes: IEA electronic annotation; ISS sequence or structural similarity; TAS traceable author statement

The series of molecular signals initiated by the binding of a netrin protein to its receptor on the surface of the target cell, and ending with the regulation of a downstream cellular process, e.g. transcription. Netrins can act as chemoattractant signals for some cells and chemorepellent signals for others. Netrins also have roles outside of cell and axon guidance.

Genes annotated directly (3):
- UNC5A (unc-5 netrin receptor A): involved in, IEA; ISS
- PTK2 (protein tyrosine kinase 2): involved in, TAS PMID:15725728
- SHTN1 (shootin 1): involved in, ISS

Genes annotated directly: involved in, IEA (6):
DSCAM, TUBB3, UNC5B, UNC5C, UNC5CL, UNC5D

Identifier: GO:0038007
Synonyms: netrin signaling pathway; netrin-activated signal transduction pathway; netrin-activated signalling pathway; netrin-mediated signaling pathway
Parent terms: is a cell surface receptor signaling pathway
